# Congenital Alveolar Dysplasia

Organism: Homo sapiens
Source: Enrichr library GeDiPNet 2023
Set type: genes associated with a disease
Resource: http://gedipnet.bicnirrh.res.in/

Genes (38):
HYMAI, MTM1, CUL7, FBN1, MT-TT, ALDH7A1, DNAAF6, NPHS1, RUNX2, ABCA3, RYR1, ZC4H2, PLAGL1, MYH3, ASCC1, SRP54, SBDS, MEGF10, DPM2, CFAP300, NKX2-1, ITGA3, SFTPC, CHRNG, SNRPB,
RSPH3, SFTPB, UBE3B, LAMB2, PLEC, SLC27A4, TNNT2, TRIP4, DNAJC21, KAT6A, COLQ, TRAF7, SOX9
